Phenotype: thalamus development
Species: Danio rerio
Database: ZFIN single-gene phenotypes, by affected structure or process
Description: The process in which the thalamus changes over time, from its initial formation to its mature state.
Identifier: GO:0021794
Parent terms: is a animal gross anatomical part developmental process; part of diencephalon development
Aspect: biological process

Genes whose perturbation gives this phenotype (4):
- arxa (aristaless related homeobox a): (disrupted) zf1039Tg + MO3-arxa + MO4-arxa ZDB-PUB-150905-4
- axin1 (axin 1): (process quality) axin1<tm213/tm213> ZDB-PUB-120409-8; (decreased process quality) axin1<tm213/tm213> ZDB-PUB-120105-73
- irx1b (iroquois homeobox 1b): (disrupted) WT + MO1-irx1b ZDB-PUB-080131-1
- pcdh10b (protocadherin 10b): (decreased process quality) sb3Tg; zf255Tg + MO1-pcdh10b ZDB-PUB-120105-73; (decreased process quality) WT + MO1-pcdh10b ZDB-PUB-120105-73; (decreased process quality) sud1Tg + MO1-pcdh10b ZDB-PUB-120105-73
